PMC11669947-JCSM-16-e13672-s001.pdf-119-ZNF836_ZNF836
Homo sapiens, Harmonizome dataset Rummagene Transcription Factor Associations 2026

Study: PMC11669947
Set type: transcription factor
Association: gene-transcription factor associations from automated text-mining of biomedical literature
Measurement: association by text-mining

Genes (35):
ATF7IP2, C11orf96, CACNA1A, CFL1, CNTN1, DPY19L3, ETS1, FANCF, FGF2, ID3, IGF2, IGFBP7, INPP4B, MAP3K5, MAPRE1, MARCKSL1, MINDY4, MMP17, RAB13, RASL11A, RHOG, ROBO1, RRAS, SLC9B2, SNX32,
TAF1A, TEKTIP1, TET3, TMED9, UBASH3B, UBE2S, VWA1, ZNF124, ZNF668, ZNF737
